plus-end specific microtubule depolymerization
Drosophila melanogaster, Gene Ontology annotations

The removal of tubulin heterodimers from the plus end of a microtubule.

Identifier: GO:0070462
Parent terms: is a microtubule depolymerization
Aspect: biological process
Evidence codes: IMP mutant phenotype

Genes annotated directly (1):
- Klp10A (Kinesin-like protein at 10A): involved in, IMP PMID:26659188
